Gene set: Subfertility
Species: Homo sapiens
Database: Enrichr library GeDiPNet 2023
Set type: genes associated with a disease
Resource: http://gedipnet.bicnirrh.res.in/

Genes (32):
- ADIPOR1 (adiponectin receptor 1)
- ADIPOR2 (adiponectin receptor 2)
- AR (androgen receptor)
- BMAL1 (basic helix-loop-helix ARNT like 1)
- CACNA2D2 (calcium voltage-gated channel auxiliary subunit alpha2delta 2)
- CCN2 (cellular communication network factor 2)
- CEBPA (CCAAT enhancer binding protein alpha)
- CEBPB (CCAAT enhancer binding protein beta)
- CYP17A1 (cytochrome P450 family 17 subfamily A member 1)
- CYP19A1 (cytochrome P450 family 19 subfamily A member 1)
- DHFR (dihydrofolate reductase)
- EHMT2 (euchromatic histone lysine methyltransferase 2)
- ESR1 (estrogen receptor 1)
- ESR2 (estrogen receptor 2)
- FSHB (follicle stimulating hormone subunit beta)
- KL (klotho)
- LEP (leptin)
- LEPR (leptin receptor)
- LHB (luteinizing hormone subunit beta)
- LIF (LIF interleukin 6 family cytokine)
- MAPK1 (mitogen-activated protein kinase 1)
- MAPK3 (mitogen-activated protein kinase 3)
- MTHFR (methylenetetrahydrofolate reductase)
- NR1I2 (nuclear receptor subfamily 1 group I member 2)
- NR2F2 (nuclear receptor subfamily 2 group F member 2)
- NR5A2 (nuclear receptor subfamily 5 group A member 2)
- PAPPA (pappalysin 1)
- PRL (prolactin)
- PTGER2 (prostaglandin E receptor 2)
- SMO (smoothened, frizzled class receptor)
- TP53 (tumor protein p53)
- TTC19 (tetratricopeptide repeat domain 19)
